Organism: Homo sapiens
Source: CellMarker 2.0
Tissue: Liver
Condition: normal

Marker genes (8):
- AFP (alpha fetoprotein): experiment (PMID 21751216)
- DLK1 (delta like non-canonical Notch ligand 1): experiment (PMID 22692292)
- FRZB (frizzled related protein): experiment (PMID 30827876)
- Keratin-19: experiment (PMID 16879391, 19490419, 22879914, 26220754)
- Keratin-7: experiment (PMID 16879391, 19490419, 22879914)
- NCAM1 (neural cell adhesion molecule 1): reported as NCAM; experiment (PMID 19619253, 22707408)
- PROM1 (prominin 1): reported as CD133; experiment (PMID 19619253, 19842219)
- PTN (pleiotrophin): experiment (PMID 30827876)

Cell type: Progenitor cell, Liver
Cell Ontology: CL:0011026
Papers: Single-Cell RNA Sequencing of Human Embryonic Stem Cell Differentiation Delineates Adverse Effects of Nicotine on Embryonic Development. Stem cell reports 2019 (PMID 30827876) | The clinicopathological and prognostic relevance of cytokeratin 7 and 19 expression in hepatocellular carcinoma. A possible progenitor cell origin. Histopathology 2006 (PMID 16879391) | Cross-species immunohistochemical investigation of the activation of the liver progenitor cell niche in different types of liver disease. Liver international : official journal of the International Association for the 2009 (PMID 19490419) | Clinicopathological analysis of CD133 and NCAM human hepatic stem/progenitor cells in damaged livers and hepatocellular carcinomas. Hepatology research : the official journal of the Japan Society of Hepatology 2009 (PMID 19619253) | Characterization of CD133+ parenchymal cells in the liver: histology and culture. World journal of gastroenterology 2009 (PMID 19842219) | Efficient generation of functional hepatocyte-like cells from human fetal hepatic progenitor cells in vitro. Journal of cellular physiology 2011 (PMID 21751216) | hDlk-1: a cell surface marker common to normal hepatic stem/progenitor cells and carcinomas. Journal of biochemistry 2012 (PMID 22692292) | Transcriptomic profiling reveals hepatic stem-like gene signatures and interplay of miR-200c and epithelial-mesenchymal transition in intrahepatic cholangiocarcinoma. Hepatology (Baltimore, Md.) 2012 (PMID 22707408)
